renal tubule
Homo sapiens, Harmonizome dataset TISSUES Curated Tissue Protein Expression Evidence Scores

One of the minute, reabsorptive, secretory, and collecting canals, made up of basement membrane lined with epithelium, that form the substance of the kidneys. (BRENDA Tissue and Enzyme Source Ontology, BTO_0000343)

Set type: tissue
Association: protein-tissue associations by integrating evidence from manual literature curation
Measurement: association by literature curation

Genes (16):
- WARS2 (tryptophanyl tRNA synthetase 2, mitochondrial)
- GAL3ST1 (galactose-3-O-sulfotransferase 1)
- PLCD4 (phospholipase C delta 4)
- FOLR1 (folate receptor alpha)
- CRYZ (crystallin zeta)
- WDR83 (WD repeat domain 83)
- HIKESHI (heat shock protein nuclear import factor hikeshi)
- REXO2 (RNA exonuclease 2)
- ENO1 (enolase 1)
- ARSL (arylsulfatase L)
- CHMP6 (charged multivesicular body protein 6)
- POP5 (POP5 ribonuclease P/MRP subunit)
- WDR77 (WD repeat domain 77)
- METTL1 (methyltransferase 1, tRNA methylguanosine)
- EFHB (EF-hand domain family member B)
- MR1 (major histocompatibility complex, class I-related)
